Transitional Cell Carcinoma Of Bladder
Homo sapiens, Harmonizome dataset DisGeNET Gene-Disease Associations

Link: https://www.disgenet.org/browser/0/1/0/C0279680
Set type: disease
Association: gene-disease associations curated from genetic association studies
Measurement: genetic association by data aggregation from genome-wide association and other genetic association studies

Genes (305):
AAGAB ABCB1 ABCC3 ABCG2 ACTR2 ADGRB1 ADORA2B AGER AHI1 AHNAK AHSA1 AICDA AIMP2 AKT1 ANGPTL2 ANLN APAF1 APC AR ARID1B ARPC2 ATG7 AXIN2 BCL2 BCR
BMP2 BMPR2 BRAF BRCA2 BUB1 BUB1B CAD CASP3 CASP8 CAV1 CBX7 CCL2 CCNB1 CCND1 CCND3 CCR2 CD274 CD44 CD8A CD99 CDH1 CDH13 CDKN2A CEBPD CEP55
CEP72 CHEK1 CHI3L1 CKAP4 CLASP2 CNOT9 COL11A2 COL14A1 COMMD10 CREB1 CREBBP CRK CSF2 CTNNB1 CXCL12 CYB5R3 CYP1A1 CYP1A2 CYP4B1 DAP DCC DDIT4 DDR2 DLC1 DMBT1
EFNB2 EGFR ELAVL3 ELK1 EMP2 ENO2 EP300 EPHB2 EPHB4 ERBB2 ERBB3 ERCC1 ERH EZH2 FBXW7 FGF7 FGFR1 FGFR3 FHIT FLCN FLOT1 FLT1 FOXQ1 FSIP1 FUT4
GATA3 GLB1 GNB3 GPT GRAP2 GSTM1 GSTO1 GSTO2 GSTP1 GSTT1 H4C1 H4C11 H4C12 H4C13 H4C14 H4C15 H4C16 H4C2 H4C3 H4C4 H4C5 H4C6 H4C8 H4C9 HEPACAM
HHLA2 HIF1A HMGB1 HMGN5 HMOX1 HPGDS HRAS HSPA1A HSPA1B HSPA2 HTATIP2 HTRA1 IDH1 IDO1 IFNA1 IFNA13 IFNA2 IFNG IGF1 IGFBP3 IGFBP5 IL1A IL1B IL2 IL23A
IL23R IL4 IL6 ILK KCNH4 KCNH8 KDR KLK3 KRAS KRT20 LGALS1 LGALS3 LGALS9 LIAT1 LIN28A LRP1 MACC1 MAP2K1 MAPK1 MAPK14 MAPK3 MAPK8 MBTPS1 MCM2 MCM5
MDM2 MED19 MEX3A MGMT MMP1 MMP13 MMP2 MMP9 MOK MRC1 MSH2 MSH3 MSH6 MST1R MT-CO2 MTDH MTHFR MTOR MTR MUC1 MVP MYC MZF1 NAT2 NCKIPSD
NEDD8 NEDD9 NEU1 NEURL1 NFE2L2 NFKB1 NME1 NNMT NPEPPS NR2F1 NRAS OPCML PARP1 PAX5 PBK PCDH10 PCDH17 PCNA PHB1 PIK3CA PIK3CB PIK3CD PIK3CG PINX1 PLAG1
PLAGL2 PLAU PLCL1 PLK2 POLD2 POLDIP2 POU5F1 PPM1D PRKCA PROS1 PRSS8 PSAT1 PSEN2 PTCH1 PTEN PTGS2 RB1 RBM5 RBX1 RET RFXANK RHEB RIN1 RIPK4 RNF19A
RPE65 RSF1 RXRA S100A12 SATB1 SDC1 SEPTIN4 SF3B1 SFXN1 SIRT1 SLC12A5 SLC16A10 SLC22A3 SLC26A8 SMAD1 SOCS3 SPAG5 SPAG9 SRC STAT3 SULF1 TERT TFF1 TGFB1 TGFBR3
TIMM8A TIMP2 TINCR TNF TNFRSF10B TOP2A TP53 TP53BP1 TP63 TPM1 TRIM65 TSC1 TUG1 TWIST1 U2AF1 UBE2C UBIAD1 UHRF1 UPK1A UPK1B UPK2 UVRAG VEGFA VIM WNT3
WWOX XPO5 ZBTB7A ZNF165 ZSCAN1
